PMC4051124-1471-2164-15-256-S16.XLSX-WES IPD-RBCK1 2-Target RBCK1
Homo sapiens, Enrichr library Rummagene transcription factors

Study: PMC4051124
Set type: gene sets mined from supplementary tables of open-access papers
Resource: https://rummagene.com/

Genes (485):
PLEKHN1, NFXL1, RESF1, TRAF1, ZNF124, SLC7A14, DHODH, GNA14, AKAP6, SYT2, HLA-DQA2, CYP27B1, ANKRD13C, LBP, PTGER2, PARS2, ZNF595, ACSM1, RAF1, GCNT3, ADCY2, EIF2S3B, EIF2S3, ITPKB, APOB,
SLC15A5, CPD, OR5C1, TTLL2, CREBBP, AHR, CCN1, TMEM132D, WNT5A, GLI2, OR5H1, ZNF136, ZNF213, ISCA2, NF1, SLC6A11, RPL37, RYR3, CTTNBP2NL, ASB1, UGT2B4, RCBTB2, VPS39, PSMD1, KIAA0753,
NUP210, CHD9, IQSEC2, NAV2, PHRF1, UQCRH, NASP, POLR1F, LDAH, LRRTM2, PRUNE2, SLC26A4, PKP1, SMG6, ABCC12, UNC5B, KIAA0586, UGT2B7, ROCK2, NEB, NLGN1, TTC3, PYGL, USP21, TIMELESS,
HLA-DQA1, ANKRD1, ATP13A5, KRT5, RPS23, TONSL, ZNF90, FOXN2, SEMA5A, PHC2, MYO9A, PCDH18, PREX2, CCDC50, CUL9, MMS22L, AMZ2, NEK9, FIS1, RRBP1, PCM1, ARHGEF39, CABIN1, SGPL1, KLHL1,
SNX17, ATP9B, ZNF708, UQCRHL, CD36, TCEANC2, DYNAP, PKHD1, KCTD20, TUBGCP5, AHCYL2, ALDH9A1, VCP, SRRM2, SHC2, FTMT, COL12A1, SLFNL1, FAM193A, CPED1, MTOR, WDR19, RGS2, APP, KAT5,
PTPN13, CSMD2, UGT2B11, RPUSD3, WDR17, OR10S1, OR4Q3, TSPYL5, MCM3AP, DPY19L4, LYZL2, DSG3, ADAMTS3, DNAH5, THSD7B, ANKRD34B, NXPH2, PRSS41, FAM221B, CILP, WAPL, ASB11, ULBP1, DHX38, TUBA3C,
PPRC1, ZNF117, ZSCAN5A, GPR161, IBTK, ZBTB8B, PCDH12, CACHD1, OFD1, ZNF732, ACTN2, INO80E, SH3BGR, SERAC1, ZNF726, PRDM2, LRRC34, FCER1A, RAP1GAP, COX6B2, DENND4A, IRAG2, ZFHX3, ACCSL, ENTREP3,
UBR4, CATSPER1, MS4A12, PIWIL1, BCAS3, ACTL6A, KCNK2, CYB561A3, OSBPL1A, HEPHL1, ZER1, PI16, ALAS2, MAML1, SLC26A9, ERC1, CACNA1E, CMAS, SPHKAP, MAF, C9, POLD3, SYNE1, AFTPH, SVOP,
EVPL, SPEF2, PRDM7, ABHD6, RGS3, TENM4, CERT1, TSPAN8, RHNO1, IFT122, MIA, MAGI1, AHCTF1, DNAJB9, IP6K1, LAMA3, NWD2, MYOM1, KDM3B, SEL1L, ZNF292, SLC22A10, ATP11C, BARD1, IL17RB,
TKTL1, GPLD1, CA8, VPS29, UGT2B15, FGD1, ZNF670, RPGRIP1, MRPL47, HMGXB4, NOS1, CDS2, MYO5A, MACF1, EPB41L4A, ATG2B, ARID1B, OR5H15, SYNE2, SAPCD1, ABCA1, SMAD4, CAPN3, RYR2, LACTB,
MED23, NOTCH4, SULF1, LYZL1, GFM2, ZFYVE26, CACNA2D4, SBSN, IQGAP3, FLNB, TRAPPC2L, KIF21A, ADAMTS4, CHODL, GRPR, HECTD3, RIOK2, HK3, KIRREL3, NETO1, ARMH4, TMEM41B, BCOR, ADAMTS7, ZNF335,
MTMR1, GKN2, TMEM63A, SVEP1, DNAH11, CAND1, LGR5, OSBPL8, ZSCAN5DP, BPTF, SUN1, TTI1, SLITRK1, PLA2G10, RAPH1, NSG2, DLG5, OR5H8, GSTM4, OAS2, CEP164, MCM4, LPIN2, HHIPL2, ABCA8,
UGT2B28, COQ6, CACNB4, URB1, TTN, PRDM9, RALGAPB, ESRP1, GINS3, TCTN2, DHX9, ZNF426, KCNA2, LIPN, PRRC2B, SLC22A9, ZMIZ2, USP7, SNRNP200, USPL1, DPY19L3, OR52N4, OR52W1, HAUS7, MSRA,
GNG2, CIZ1, RSF1, FMN2, RBM24, SPAG5, SYNJ2, NTNG2, WIPI1, RNF212, RELN, LIPF, CLCN5, MYH7B, SNAPC1, GRIP2, PATJ, OR5H2, CDC42BPG, MSH6, PSKH1, NEK10, GAPT, RP1, CREB3L1,
DGKG, NMT2, DRC12, SCN1A, OR8D2, TTLL11, PCDHGA9, CHGB, BRCA2, OR4D10, SEC11C, CUL4B, SERPINB10, DOP1B, DENND2D, LRP12, BRAT1, ASXL2, MYO18B, HECTD4, ULBP3, SEL1L3, ANK3, UBN2, LZTS1,
CNOT6L, PIK3R6, GRIK2, ITIH4, ULBP2, ZNF365, FAM149A, UGT2B10, ARSK, FSD2, BLTP2, STOML3, PDIA3, ZSCAN5C, SH3RF3, CFDP1, SPATS2L, ZSCAN5B, HUWE1, TMEM120B, SLC22A25, RBL2, SMC2, ZNF716, PVR,
TMEM209, SLC3A1, PDZD2, FAM227A, SHOX2, BEND3, ZBTB3, LZTR1, CRISPLD2, SHPRH, ZNF728, UPB1, KRTAP16-1, CCDC90B, NME7, FAM216A, ZNF397, GABRB2, KCNU1, KRT76, SEC62, MIMS1, LTN1, TAOK3, EPHB1,
ZNF878, MCM9, KRT40, KCNH2, HHATL, IDH1, TNPO3, SESTD1, SUSD3, UGT2B17, DGKA, C6, MDN1, TTC21A, ZNF354A, L3MBTL3, MS4A2, CNNM2, PROM2, ZNF462, ADIPOR2, WNT2B, FBXO28, TCEAL7, UBAP2L,
IL6ST, MYOF, CAMK1G, DAZAP2, TBXAS1, A2M, MIA3, LRP2, ZNF718, VPS45, TUBA3D, ZNF490, PHIP, SLC45A3, TEPSIN, NAT10, TMC4, EID3, MUC16, CLN6, STBD1, RBCK1, ST8SIA2, ZHX2, PCIF1,
FAT3, SCN4A, TLE1, LIN37, SON, RGSL1, AKAP5, ZBTB8A, POU2F3, STARD9
